# cell adhesion molecule binding

Organism: Xenopus laevis
Source: Gene Ontology annotations
Aspect: molecular function
Evidence codes: IEA electronic annotation

Binding to a cell adhesion molecule.

Genes annotated directly (2):
- nectin3.S (poliovirus receptor-related 3 S homeolog): enables, IEA
- nectin3.L (poliovirus receptor-related 3 L homeolog): enables, IEA

Further genes annotated to more specific terms (24):
svep1.L, ctnna1.S, jup.S, igf2.S, rpsa.S, fgf2.L, ctnna2.S, thy1.L, ctnna1.L, ctnnal1.S, cxcl12.L, adam13.L, jup.L, fgf1.L, ctnnb1.L, cd9.S, ctnnb1.S, npnt.L, ctnna2.L, npnt.S, lama5.L, nisch.S, rpsa.L, igf2.L

Identifier: GO:0050839
Synonyms: CAM binding
Parent terms: is a protein binding
Child terms with annotated genes: integrin binding (12); cadherin binding (10); cell adhesion mediator activity (2)
